Organism: Homo sapiens
Source: Harmonizome dataset HMDB Metabolites of Enzymes
Set type: metabolite
Association: protein-metabolite associations by manual literature curation
Measurement: association by literature curation

Genes (34):
LIPA, LIPF, CES1, APOC3, MOGAT1, PNPLA3, APOA5, DGAT2, CETP, MOGAT2, MTTP, CD36, MOGAT3, CPT1A, APOE, LPL, PLB1, PNPLA4, PNLIPRP2, SLC27A1, DGAT1, CEL, CPT2, LIPE, PNLIP,
LIPC, LIPG, APOA1, P4HB, MGLL, CPT1B, PNLIPRP1, APOB, APOA4

Gene list: TG(14:1(9Z)/22:2(13Z,16Z)/18:3(9Z,12Z,15Z))
Link: http://www.hmdb.ca/metabolites/HMDB48200
